Organism: Homo sapiens
Source: ChEA3, ARCHS4 co-expression library
Content: the 300 genes whose expression follows the factor's most closely across public RNA-seq samples

Co-expressed genes (300):
ZNF516, SIX1, COL1A2, EBF3, BASP1, PEG10, MRC2, NFE2L1, WDR38, ASB5, PTPRU, CACNG6, APP, FOXJ1, CCDC78, TMEM190, FOXC1, CD164L2, CSNK1E, CFAP65, DVL1, TPM2, TSPAN1, GAS2L2, CFAP73,
TLX3, FOXC2, LRRC46, COL5A1, ZNF768, PTMS, CYP2F1, WFDC2, GOLGA2P7, LRRC10B, PAX2, TMEFF1, ABL1, MAZ, MAST2, CELSR1, SBK1, HOXC10, SRRM4, PACSIN3, PPP1R14B, GPC1, RSPH1, TRIM67, CCDC33,
OLFML2A, LRRC23, CUEDC1, CDKN2A, CFAP45, ARHGAP39, SYDE1, RAPSN, CCDC17, ALKBH5, PXDNL, DIO3, GAS1, HDLBP, PTN, ZNF784, AFF2, ZNF703, HDGF, LDLRAD1, CHD3, TIMP2, WNT9A, BPIFB1, CDH24,
ZMYND10, CAPSL, TPPP3, DNAI2, CDC42BPB, ZIC1, SAMD11, CIMIP2B, FBXL19, OLFML2B, GALNT2, TEAD1, A4GALT, NES, CHST3, SNTN, CAPS, DAG1, B4GALT2, PLEKHS1, STOML3, INPPL1, DMPK, TEKT1, PRDX5,
CLXN, LRRC71, ALDH3B1, CDC42EP1, ATN1, DCDC2B, ZNF358, CAV3, MSMB, CIBAR2, PLPPR3, TUBB4B, SPATA18, B4GALNT4, MUC5AC, SPEF1, STAC3, CACNA2D1, JPH2, DBN1, ADH7, MAPK15, ODAD1, SDK1, GRIN2D,
ALDH3A1, MLLT1, FKBP10, IGSF3, COL1A1, ANTXR1, VIM, CENPB, ECE1, FAM168B, SETD7, AFAP1, COL11A1, FSCN1, LOXL1, GPSM1, PRRC2B, USF2, COL5A2, LLGL1, SGCA, NT5DC2, ATAD3A, GIPC1, MS4A8,
LY6K, ZNF503, PKM, HOXD9, LAMB2, SCRIB, KIF1C, ROPN1L, MTSS2, LRP11, MXRA8, CYP4B1, BMP1, ZNF664, HOXC11, ANKRD66, GRIA1, SEMA6C, DNAI1, ADAMTS7, PLXNB2, PCDHGB6, DRC1, SLC44A4, SERTAD4,
DDR1, SPAG6, PLXNA2, IGFBP2, RCN1, CFAP157, UBXN10, ELN, RFLNA, RAI1, U2AF2, MXRA7, SEMA3F, DAB2IP, CNOT12, MAP4, SH3PXD2A, SH3GL1, AQP3, RNF187, MYF6, GLIS2, CDON, CFAP126, PIK3R2,
CDHR3, SLC39A7, LRFN4, LMNB2, ANKRD52, ARHGEF17, ADAM15, AQP5, YBX1, FAM171A2, MN1, SPARC, ZNF512B, SERPINH1, SPEG, PALLD, SUN1, CHPF, UBE2H, NIBAN2, OR10AB1P, ARHGAP35, USP22, TBX1, TUBA4B,
PHF2, GNA11, RNF40, DYNC2I2, IRF2BP1, AKT1S1, TNPO2, SLC2A4RG, PTOV1, OR4C50P, MAFA, TRABD2B, SCARF2, RRAD, KDELR1, CCDC190, CIMAP3, SMG5, MTA1, HNRNPUL2-BSCL2, NHERF2, SYPL2, SAXO2, CARM1, GTF3C1,
NAB2, FAM216B, CACNG1, GNAS, CLUH, EYA2, WIZ, NRG4, KCNJ12, IFT140, MACROD1, ITGBL1, VGLL2, STRN4, SOX12, PBX3, TNNI1, ALOX15, FAM27E3, MEGF8, SEC61A1, GPR107, SLC25A10, CFAP100, SHC1,
PCOLCE, SIX4, FKBP9, SENP3, NSG2, MORN5, TAOK2, PITX1, CNGA2, GDF10, PTPRS, MYPN, DUSP13B, DNAAF3, AKT1, NLGN2, FOXO6, ZNF853, PRKCSH, LSM14B, DCLK2, PRKACA, COL6A2, SCAF1, SCGB3A1

Transcription factor: SIX2 (SIX homeobox 2)
